Promazine
Homo sapiens, Harmonizome dataset DrugBank Drug Targets

Link: http://www.drugbank.ca/drugs/DB00420
Set type: drug
Association: protein-drug associations by manual literature curation
Measurement: association by literature curation

Genes (18):
CHRM1, CHRM2, CYP2C19, HRH1, ADRA1D, CYP3A4, HTR2C, CHRM3, CHRM5, CYP2C9, DRD2, ADRA1B, DRD1, ADRA1A, CYP1A2, HTR2A, CHRM4, DRD4
